Gene set: d2-hESC-Up-All
Species: Homo sapiens
Database: Enrichr library Enrichr Users Contributed Lists 2020
Set type: gene lists contributed by users
Resource: https://maayanlab.cloud/Enrichr

Genes (705):
AADACL3, ABL1, ABLIM1, ABLIM2, ACAN, ACAP3, ACKR3, ACTG1, ACTG2, ACVR1, ACVR2B, ADAM12, ADAM33, ADAMTSL5, ADAP2, ADGRL4, ADM2, AEBP1, AHNAK, AHNAK2, ALDH1L2, ALDH2, ALPK2, ANKRD1, ANO4,
ANO7, ANXA1, ANXA2, ANXA2P2, ANXA3, ANXA6, AP1M2, APOA2, APOBEC3B, APOBEC3D, APOBEC3F, APOBEC3G, APOBEC3H, ARHGAP24, ARHGAP33, ARHGAP40, ARHGDIG, ARHGEF25, ARHGEF37, ARL2BP, ARMCX2, ARMCX3, ARSJ, ASB2, ATF4,
ATG3, ATP1A3, ATP2A3, ATRX, ATXN1, B2M, B3GNT5, B4GALT5, BACH2, BAHCC1, BARX1, BBS4, BEAN1, BEST3, BHLHE40, BID, BLOC1S3, BMF, BNC1, BOK, BRCA1, BRICD5, C1QL4, CA13, CACNG4,
CALB1, CALCOCO2, CAMK2N1, CAND1, CAPN13, CAPN2, CASZ1, CAV1, CAV2, CAVIN1, CBFA2T3, CBFB, CBR3, CC2D1B, CCDC68, CCNB1, CCND3, CD36, CD8A, CDC42EP1, CDC42EP4, CDH13, CDH2, CDK17, CDK6,
CELSR2, CENPE, CER1, CHAC1, CHGB, CHRNA9, CHST1, CHST8, CIRBP, CKB, CLCF1, CLDN4, CLIC1, CLIP1, CLK1, CLK2, CLK3, CLNS1A, CLSTN1, CLTC, CNN1, CNN2, CNTN2, CNTNAP2, COL22A1,
COL27A1, COL4A2, COL5A1, COL5A3, COL8A1, COLEC12, COPA, CORO1C, CORO6, COX5A, CPA4, CPS1, CREB3L1, CREB5, CRHBP, CSDC2, CSF1R, CSNK1A1, CSTF1, CTIF, CXCL1, CXCL14, CXCL2, CXCL3, CXCL5,
CXCL6, CXCR4, CXCR5, CYB5A, CYB5R5, CYGB, CYP27A1, CYP2S1, CYTH1, DACH1, DAPK3, DCLK1, DCLRE1C, DDAH1, DDIT3, DDIT4, DDIT4L, DENND3, DGKA, DGKI, DHX9, DIO3, DMTN, DNAJC2, DNAJC6,
DNASE1L1, DPP4, DRD4, DUSP10, DUSP8, EBF2, EBI3, ECM1, EFNA2, EFNA5, EFNB2, EGFR, EHD2, EIF1AX, EIF1AY, EIF4B, EIF4EBP1, ELK3, ELL2, EMILIN2, EMP3, ENTPD2, EOGT, EOMES, EPB41L3,
EPHA2, ERBB2, ERBB4, ESAM, EXPH5, EYA2, F2RL1, F3, FADS3, FAM114A1, FAM167A, FAM171A1, FAM171B, FAM174B, FAM43A, FBLN5, FBRS, FGF1, FGF17, FGF8, FIGNL2, FKBP4, FLNC, FLRT2, FOSL1,
FOSL2, FOXB2, FOXC2, FOXD1, FOXG1, FOXI2, FOXL1, FOXM1, FOXQ1, FRMD6, FST, FTSJ3, FZD10, FZD10-AS1, FZD2, FZD6, G0S2, G6PD, GABRA5, GAD1, GADD45A, GADD45B, GAL, GALNT4, GATA3,
GBP1, GBP2, GBP3, GCNT2, GEMIN5, GIPC3, GJB2, GJB3, GLIPR1, GLIPR2, GNPDA1, GPR143, GPR3, GPR87, GPT2, GREM1, GRIK4, GRINA, GRK5, GRM4, GRPR, GSTM4, GTF2F2, GTF3C1, GTPBP2,
GTPBP4, HBEGF, HDAC9, HEG1, HES2, HEY2, HIP1R, HIVEP3, HKDC1, HNF1B, HSPB8, ID1, IER5L, IFFO2, IFRD1, IGFBP6, IGFBP7, IGSF21, IGSF8, IL11, IL13RA1, IL24, IL6ST, INHBE, IQGAP3,
IRF1, ISG20, ITGA2, ITGA3, ITGAV, ITGB3, ITK, ITPKA, ITPRIPL2, JDP2, JUNB, KAT6B, KATNBL1, KCNA6, KCNF1, KCNG1, KCNH2, KCNMB1, KIFC3, KLF2, KLF3, KLF5, KLF6, KLHDC8A, KLHL21,
KRT16, KRT19, KRT7, KRT80, L1CAM, LAMP5, LAYN, LBR, LDB3, LDLRAD4, LEFTY2, LGALS3, LHX1, LIF, LIMS2, LINC00261, LIPG, LMNA, LMNB2, LOX, LOXL2, LOXL4, LPIN1, LRIG3, LRRC58,
LRRN4, LSAMP, LTB, LTBP3, LYPD1, MAFB, MAFF, MAFK, MAGEB6, MAGEB6B, MAP3K8, MATN3, MBNL2, MCOLN3, ME3, MFAP5, MGAT4B, MICAL2, MIOX, MIR22HG, MIS18A, MISP, MITF, MLLT11, MMP10,
MMP19, MMP23B, MMP9, MNDA, MOSPD2, MPP3, MPZL2, MRGPRF, MSH6, MSRB3, MSX2, MT-TE, MT1X, MT2A, MTMR11, MTMR12, MUC4, MYL12A, MYL12B, MYL7, MYOF, MYRF, NAA25, NABP1, NADK2,
NAP1L3, NAT10, NATD1, NAV3, NDRG1, NEAT1, NEDD4, NES, NET1, NEURL1, NFATC1, NFATC2, NFKB2, NFKBIA, NFKBID, NFKBIZ, NGF, NIPA1, NIPAL4, NLRC5, NOS3, NOX4, NPAS3, NPPB, NR4A2,
NREP, NRP2, NRXN2, NT5DC2, NT5E, NTN1, NTN4, NTNG1, NUCKS1, NUFIP1, NXPH4, OCLN, OLA1, OLFM2, OPTN, PACSIN2, PAK3, PANK1, PAPPA, PAPPA2, PCDH8, PCK2, PCNA, PDE4D, PDE8A,
PDGFC, PDK1, PDLIM2, PDLIM3, PDPR, PDZD7, PEBP1, PERP, PEX5, PHC2, PHF24, PITX2, PKD1, PKD1L1, PLAUR, PLCB4, PLEKHN1, PLK2, PLK3, PLOD2, PLP2, PLPP1, PLSCR1, PLXNA1, PLXNA2,
PLXND1, PNMA2, POC1B-GALNT4, POLR2G, PPARGC1A, PPARGC1B, PPAT, PPIG, PPM1G, PPP1CC, PPP2R2B, PPP2R5B, PRICKLE3, PRKAG2, PRKAR2B, PRKCQ, PRKDC, PRKX, PRKY, PRMT1, PROC, PROSER2, PRR5L, PRRX1, PRSS1,
PRSS2, PRSS23, PRSS3, PRSS3P2, PSTPIP2, PTER, PTGER4, PTGIS, PTGS2, PTMS, PTPRH, PTPRN, PXDC1, PYGM, PYHIN1, PYROXD2, RAI1, RASD1, RBM20, RBM24, RBM41, RBMS2, RBP1, RELB, RFTN1,
RGS11, RGS20, RGS3, RHOBTB3, RHOC, RIC8A, RIN2, RIPOR1, RNASE1, RND1, RNF152, ROR2, RPS6KA4, RRAD, RSF1, RTKN, S100A3, S1PR5, SAMD4A, SBK2, SDC4, SDHD, SEC14L1, SELL, SELPLG,
SEMA3C, SERPINB9, SERPINE1, SESN2, SEZ6L, SFN, SFXN3, SGK1, SGMS2, SH2D5, SH3PXD2A, SHMT2, SIPA1, SIX2, SLC1A4, SLC29A1, SLC2A6, SLC34A2, SLC35D1, SLC35F2, SLC46A1, SLC47A1, SLC47A2, SLC4A3, SLC6A9,
SLC7A11, SLC9D1, SLCO2A1, SLFN5, SMARCB1, SMOX, SOX14, SOX15, SOX17, SP5, SPAG1, SPHK1, SPNS2, SPOCD1, SPON2, SPSB1, SQSTM1, ST3GAL2, ST8SIA2, STAT5B, STBD1, STC2, STIM1, SUGT1, SUN2,
SUSD1, SVEP1, SVIL, SYTL2, SYTL5, TAC1, TAGLN, TBX22, TCF7, TDRD7, TFAP2E, TFDP2, TGFB1, TGFB1I1, TGIF1, TGM2, THRAP3, THSD7A, TICAM1, TIFA, TIMP3, TLCD1, TLN2, TLR6, TMC6,
TMEM154, TMEM178B, TMEM265, TMEM40, TMEM50A, TMEM64, TMEM86B, TMOD3, TMPRSS11E, TNC, TNFRSF12A, TNFRSF1A, TNFRSF25, TNFRSF9, TNFSF11, TNS1, TRA2A, TRB, TRBC1, TRBC2, TRIM47, TRPC4, TSPAN18, TSPAN2, TTC29,
TTF1, TUBB, TUBB3, TUBB4B, TUFT1, TXNRD2, UAP1L1, UBE2J1, UBTD1, UCN2, UHRF1, ULBP1, ULBP2, ULBP3, UNC13A, UNC5A, UPP1, UQCR10, URB2, USP3, VCL, VGLL3, VIL1, VIM, VWF,
WDR1, WFS1, WIPF1, WLS, WNK4, WNT10A, WNT10B, WNT2B, WNT4, WNT7A, WNT9A, WT1, YAF2, YPEL2, ZBTB10, ZC3H12A, ZDHHC18, ZEB1, ZEB2, ZFC3H1, ZFHX2, ZFP57, ZIC2, ZNF106, ZNF146,
ZNF367, ZNF516, ZNF703, ZNF800, ZSWIM4
